Organism: Homo sapiens
Source: Alliance of Genome Resources disease annotations
Evidence codes: IAGP association of genotype and phenotype

Associated genes (1):
- TP63 (tumor protein p63): implicated, IAGP

Disease: orofacial cleft 8
An orofacial cleft that has material basis in heterozygous mutation in the TP63 gene on chromosome 3q28.
Identifier: DOID:0080401
Parent terms: is a orofacial cleft
